# pigmentation

Organism: Homo sapiens
Source: miEAA, miRPathDB GO Biological process mature

microRNAs (7):
hsa-miR-181a-5p hsa-miR-200b-3p hsa-miR-200c-3p hsa-miR-221-3p hsa-miR-376c-3p hsa-miR-429 hsa-miR-9-5p
